# STAT2 (signal transducer and activator of transcription 2)

Organism: Homo sapiens
Source: ChIP-Atlas target genes
Method: ChIP-seq peaks within 1 kb of the transcription start site, averaged over public experiments; at most 1,000 genes are listed

Genes ranked by mean peak score (1000):
IRF9, ADAR, PARP9, DTX3L, ISG15, SP110, OAS3, MX1, PLSCR1, PNPT1, IFI6, DDX60, CMPK2, MAD2L1BP, GTPBP2, RIGI, LAP3, HERC6, TMEM140, BATF2, EIF2AK2, IFIT1, STAT1, SHISA5, NAPA,
USP18, IFIT5, PARP14, IFITM3, ZC3HAV1, SHFL, ZNFX1, SP100, STAT2, OAS1, TRIM14, IFIH1, GCA, APOL6, IFIT3, MVB12A, BST2, IFI44L, IRF1, ZCWPW2, AZI2, OAS2, TRIM25, CMTR1, HERC5,
RSAD2, TRIM56, CNP, TRIM34, UBFD1, EARS2, MAGOHB, RBCK1, LNPEP, NCOA7, PARP10, DDX60L, APOL2, IRF2, TAP1, PSMB9, TENT5A, NBN, WBP4, ELF1, RBM43, IFIT2, SAMD9, ACOT7, NMI,
C1S, GSDMB, IFI35, OASL, TMEM62, STOML1, PML, DHX58, HLA-E, NLRC5, PRKD2, TRIM5, CYTH1, NADK, ISG20, IFI27, FMR1, AMOTL2, TAP2, ZWILCH, RPL4, PHF11, RUSC1, NSUN6, ARL5B,
TDRD7, MAK, TRIM21, IFI44, MTRNR2L2, ZNF107, SLFN12, DCLRE1C, B2M, RBBP6, MYD88, SPRYD4, KIAA1217, SMARCA5, AIM2, UBA7, SAMHD1, IFI16, SP140L, IFITM1, SCAMP1, TRIM26, LGALS3BP, DHX15, AKAP7,
SCARB2, FAM47E, CD68, MX2, XAF1, SEC16B, SLC15A3, CD274, NME7, BLZF1, MOV10, OSMR, ERGIC2, MTRNR2L8, GSDMD, CFB, PARP4, CASP7, BUB1, SPATA1, GNG5, APTX, CYBC1, EPSTI1, DNAJA1,
EHD4, CDK17, PHACTR4, CHMP5, BAG1, CSF1, GGPS1, ARID4B, ZAR1L, BRCA2, POLR1B, PLEKHG7, SLC25A28, PSMA3, SCAF11, RTP4, OGFR, ZNF670, NAMPT, GNB4, RFFL, STX17, WHAMM, NT5C3A, CASC3,
ATL3, CASP4, GBP1, TRIM22, USP19, BTBD3, LSM2, LRG1, LAPTM4A, RNF213, PRKCE, PNRC2, STK40, FUT5, UBE2L6, ZBTB42, CASP8, BHLHE40, TOR1AIP1, HDAC9, GNB2, HAX1, HELZ2, TRIP12, GNA13,
DHRS9, UCHL5, RO60, RBM8A, TAPBP, C2CD5, FGL1, POR, RCAN1, CUTA, MDK, MRPL24, HNRNPA3, NR1D1, NOLC1, SOCS1, ETV6, ACY3, PDXK, UEVLD, UNC93B1, STARD4, VTN, SARM1, ECPAS,
XRN2, SLC7A6OS, PRMT7, NUP160, ALDOA, ELK4, SSBP1, SMG1, ACSS2, SAMD9L, SFI1, USP32, CREBRF, GBP3, CEP170, UBE2D3, RPS12, FBXO6, CCNL1, SDCCAG8, JAK1, CEACAM1, ELF2, STAT3, MT2A,
ICAM1, SMARCC1, ZNF672, RBBP5, EFHB, ALKBH5, NFKBIZ, CWF19L1, DDX10, CXCL10, TLK2, ANKFY1, DNAJB1, FBXO36, TANK, LTBR, RAB43, RIPK1, SDE2, XPC, LSM3, TUBB3, EFEMP2, STRADA, CARD19,
DNPEP, TRIM44, PPM1K, OTUD5, SELENOH, TUT1, TFG, MAB21L2, ANKRD13D, BEST3, MRPL17, MYL12A, HNF4G, CDC50A, SAXO2, EFL1, BCL2L13, SDCBP2, ZNF687, TRIM38, DTD2, UBE2Q1, SLC45A4, ATXN7, COASY,
TCF7L2, MED25, PPP2R2A, SERPING1, AGT, DDX49, COPE, PCNA, RASGRP3, ST7, TBCE, DUSP16, YTHDF1, TAF5, SUN2, SPTBN1, ARSB, H3C15, H3C14, ADSS2, CHRNA1, MMAA, CYCS, SNAPIN, ZNF787,
DCP1A, PCGF5, NRDC, SYNCRIP, TLE4, PICALM, TMEM126B, DLG2, ORM1, PLEKHB2, YARS1, S100PBP, RAB5A, ZNF473, VRK3, ORM2, SNX5, MGME1, INTS13, FGFR1OP2, H4C15, H4C14, RAD23B, TTC38, SYNJ2BP-COX16,
SYNJ2BP, H2AC19, H2AC18, MIA3, BAZ2A, LARP1, ZNF189, MRPL50, TRIB1, HEMK2, ASPH, SLC26A6, UBAP2L, LTAP1, ZNHIT6, DNAJC22, FN1, SH3PXD2A, TM2D2, ADAM9, DAD1, ZNF512, C3, BCL6, ITGB1,
DSP, RPL27, DDX42, CCDC47, NUB1, PLAAT5, HNRNPD, POC1A, CYP2J2, PSMB8, SCFD1, BTN3A2, HNMT, PRRC2A, BTN3A1, TBC1D30, RTN4, GNS, IFITM2, PARP2, PROS1, RPRD1A, SH2D5, DHRS3, DCUN1D4,
DNAJC21, ERAP1, ALPK1, ADGRG7, MCL1, DCDC2, JAML, HSPA1B, APOA2, SS18L2, TADA2B, CFAP184, FZD3, PTGR2, RETREG2, CNPPD1, C4BPA, HSH2D, CUL7, AP5Z1, AMACR, POLD4, TJP1, HPS5, GTF2H1,
MIPOL1, PUS7L, IRAK4, PA2G4, BBC3, PRRC2B, POU3F2, HAL, SEMA4B, PSME1, MRPL45, ANXA2R, TXN, NRL, CLCC1, C1GALT1, DCAF11, ACACA, CAST, CENPH, TCF4, FBXL18, ETV7, GCLM, TNFSF9,
SOCS3, DENND2B, TSEN15, ZBED11, STRIP1, TBC1D32, OMA1, DAB1, PRC1, ARHGAP11A-SCG5, ARHGAP11A, ADPRS, ACOT2, BTN3A3, TMEM106B, SRFBP1, GRWD1, TNFSF10, RBM7, C11orf71, PLAAT3, SGO1, PLAAT4, ZNF460, GTPBP1,
KYAT1, NAA80, HYAL3, SOX12, NEK8, ZNF292, KLHL18, KIF9, ARHGEF5, FAM111A, FGA, RGS3, KIFC3, TADA2A, SF3B4, BLTP3A, HELB, C4orf33, SND1, NUP107, AHCY, LRP10, G2E3, DAB2, ACTR3,
WDR74, ZNF197, FBXL13, ARMC10, FOXN2, SNX3, FRRS1L, MITD1, HPN, KMT2E, AKT2, DGLUCY, DEPP1, GNAI2, C2, GOLGA1, NUCB1, VNN3P, MOB3C, SHOC2, BBIP1, SLC51B, JUN, CKS1B, SAYSD1,
TCAF2, CREM, SPINK1, ADAMTS6, ASXL1, PEX12, CAPZA2, POMK, SYN3, RFC2, SRRM1, GRN, CERS5, LCMT1, WASHC4, EMC2, GALM, ATIC, NFIB, CLTC, CD164, ARNT, ZBTB38, CLDN23, RNF31,
PSME2, RCC1, MANSC1, CIC, TGFBR2, NOCT, ASPA, INTS12, GSTCD, CLEC2B, PTGES3, SAMD10, BMERB1, TMEM50A, AOPEP, E2F3, SH3D19, ZNF575, IL15, CDC23, LZTS2, TRIM28, USP42, AJUBA, C3orf86P,
CLP1, KIFC1, FADS2, CCDC77, DAGLB, MAP3K11, ATG7, EFR3A, HABP2, RRAS, ANKRD17, APOBEC3F, TPMT, KDM1B, GPX1, MALSU1, LINS1, ASB7, HLA-A, RFXANK, BORCS8, NR0B2, RAB37, UBP1, CTCF,
CCDC107, PLK3, SLC7A11, MSL2, ID1, SRP54, NABP1, H4C2, NUDCD1, COQ8B, ERAP2, SLBP, MAP2K2, RBMS1, MCCC2, PSMD5, TLR3, H4C12, PPRC1, LGALS8, SUCO, TMEM9, GBA1, GSTP1, SRRT,
APH1A, DUSP7, PSAPL1, PRDX1, CHKA, KBTBD2, CAMK2D, CRKL, PON2, TOB1, CDK12, MIDEAS, LOC100421372, HSPA14, CDNF, NKIRAS1, CDC27, CELSR3, ASCC2, HAT1, PRKAG1, NUF2, MBD6, TM2D3, SMC1A,
RIBC1, TMCO6, GSTK1, ZNF207, ZCCHC3, MAPK1IP1L, RAD9A, TOMM40, PLEKHA4, ZNF524, FIZ1, DEPDC5, TFCP2, CCDC125, POLR2H, TXNRD1, RELB, SLC35A5, ABHD16A, ERBB3, MAL2, THRAP3, CREB3L2, AFF1, YPEL2,
GZF1, CFAP418, HNRNPU, TOMM20, IL4I1, PTK2, PPP4R3B, TARS1, EHBP1, SEC61B, ALG2, NR1D2, SPATA2, FLT3LG, ACO1, DDX43, CCNT2, APOL1, PRPF3, PNKP, AIG1, CDK18, SMNDC1, AVPI1, PSMA1,
PHAF1, KHDRBS1, C8A, SEC14L1, TIPIN, NDUFV2, USO1, C11orf24, USF1, GMPPA, TXNL4B, DHX38, PPA1, IBTK, HEATR1, CYP3A43, ATG3, CUEDC1, TMPO, YTHDC1, MUC13, ZC3H4, GOLT1A, LUC7L2, UGT2B4,
VPS26C, PYROXD1, ZNF444, HSPE1-MOB4, HSPE1, HSPD1, SLC26A1, DBF4B, ITPKC, AP3B1, NIPSNAP3A, DCT, IGDCC3, SEMA4G, AP4S1, STRN3, ABCB8, CYP11A1, CSTF1, AURKA, PPM1J, ANKRD1, DNAJB2, AP1AR, SRSF4,
CBFA2T2, ARHGAP5, TOMM7, PGAM1, SARS2, MRPS12, MYO1B, XRCC5, NUP155, TBC1D9, WDFY2, POT1, FKBP3, DYNC1H1, TCP1, MRPL18, PACRGL, MDN1, UNK, SLC35E2A, NUP62, ATF5, MLKL, MAP2K6, RHBDD3,
EWSR1, UXS1, DARS1, NF1, ZNF860, OSBPL10, ARIH1, VPS45, GSTO1, ISL2, KDM5A, HBS1L, RPL24, SNRPC, SLC25A11, RNF167, TRPT1, NUDT22, ACBD4, SLC25A18, MAFG, SPAG9, FMC1-LUC7L2, FMC1, SEC23B,
GNAL, TFRC, CALD1, MDM2, IFI30, SPIDR, SDSL, TREX1, TRIP6, TRMT2A, RANBP1, TMED2, TIPRL, OSGEP, APEX1, RAPGEF5, ETV3, HIBCH, SCYL3, TOP1, CD2BP2, CXCL11, NCOA2, RPP38, HLA-C,
ABLIM1, CFHR4, KCNH8, EXOSC9, RANGAP1, SMG5, CUL4B, SERF2, SPHK1, N4BP2L2, LMNB1, GANAB, ETFBKMT, DDIT4, CDK13, C1RL, TERF2, KDM2A, TMUB2, TRNT1, CDK19, CDK4, PAX6, SAP130, ASAP1,
HPR, KLF11, PSMB10, TADA3, ARPC4-TTLL3, ARPC4, NCAPG, POP7, PDAP1, BUD31, GSN, ACVR1, TICAM1, ATF3, DPP3, CNOT8, WDR25, WARS1, EFNA1, OTUD4, IL15RA, MMACHC, CCDC163, ZNF318, KDM4C,
USP53, AP5S1, MCM3, NOTCH2NLC, TBC1D15, SINHCAF, EGLN2, TNRC6B, VGLL4, TIMM10, PLEKHA3, FANCM, NAA35, KRT8, ATF2, PIP4K2B, CSDE1, SCD, PDF, INTS7, DTL, PBX2, NDUFC2-KCTD14, NDUFC2, HPF1,
TMED7-TICAM2, TMED7, USP54, DNAJC1, RHEBL1, GINS1, BCLAF1, TMEM53, ARMH1, HSDL2, HIVEP1, EIF3K, PYDC5, MLF2, SKAP2, HNRNPA2B1, CBX3, CTDSPL2, MZT2A, MYADM, USP33, IL1RAP, RPL3, GTF3A, PACSIN2,
MARS1, ARHGAP9, NECTIN3, SLC49A4, HSPBAP1, SRSF1, NME1-NME2, NME1, RCE1, ATP2B1, CCDC9, ZNF273, CYBA, TRIM37, MATCAP2, ANLN, BSCL2, MDC1, ZNF619, ARLN, RPS6KB2, SLC7A2, PCTP, FYCO1, GDI2,
HPS3, KMO, BARD1, TLN1, EIF4A3, CREB3, EIF1AX, ISOC2, SMYD2, TBL1X, SPOP, CASP1, CDC73, IDI1, NOTCH2NLA, RHOH, IREB2, POLI, SETDB1, GPR137, INO80, WDR45, RIF1, NDUFA9, AKAP3,
RAI14, HDAC6, CTNND1, SLC31A1, FKBP15, COMMD4, CCL20, SOCS7, GNAI3, SLC25A44, CCDC86, ECH1, PDIA5, TMEM138, CYB561A3, RINT1, RLIM, AKR1C4, GPBP1, SLC39A1, CREB3L4, CCAR1, HMGCS1, ZBTB20, ILF3
